Organism: Saccharomyces cerevisiae S288C
Source: Saccharomyces Genome Database phenotype annotations (part 2 of 11)

Genes whose perturbation gives this phenotype, continued:
- SKN7: overexpression, systematic mutation set PMID:16455487; null, systematic mutation set, nitrogen limitation, gene critical for growth in nitrogen-limited medium PMID:40205732
- STI1: null, classical genetics, chronologically aged, reduction in growth during the early stages (days 1 and 2) of aging PMID:39739753; overexpression, classical genetics, overexpression results in a significant growth reduction at 30°C PMID:39739753
- NOP2: unspecified, classical genetics PMID:23913415
- PRM3: null, systematic mutation set, nitrogen limitation, gene critical for growth in nitrogen-limited medium PMID:40205732
- COX10: null, systematic mutation set, lignocellulosic wheat straw hydrolysate (WSH) PMID:25287021
- YOR296W (uncharacterized protein): null, systematic mutation set, nitrogen limitation, gene critical for growth in nitrogen-limited medium PMID:40205732; null, systematic mutation set, sulfur limitation, gene critical for growth in sulfur-limited medium PMID:40205732
- ARG80: null, systematic mutation set, sulfur limitation, gene critical for growth in sulfur-limited medium PMID:40205732
- YVC1: null, systematic mutation set, nitrogen limitation, gene critical for growth in nitrogen-limited medium PMID:40205732
- PAC10: null, systematic mutation set, lignocellulosic wheat straw hydrolysate (WSH) PMID:25287021
- AME1: conditional, classical genetics, permissive temperature (23°C) PMID:23637466
- GPN2: conditional, classical genetics, semi-permissive temperature (34°C), reduced growth at the semi-permissive temperature PMID:29661922
- LCB1: repressible, classical genetics, large growth defect expression of LCB1 is repressed; suppressed by sublethal concentrations of cyclo PMID:41619027
- HAL1: null, systematic mutation set, nitrogen limitation, gene critical for growth in nitrogen-limited medium PMID:40205732; null, systematic mutation set, sulfur limitation, gene critical for growth in sulfur-limited medium PMID:40205732
- MDM34: overexpression, systematic mutation set PMID:16455487
- MSC1: overexpression, classical genetics, long-term overexpression is toxic in spot assays and by growth curve comparisons PMID:39021806; null, systematic mutation set, nitrogen limitation, gene critical for growth in nitrogen-limited medium PMID:40205732; null, systematic mutation set, sulfur limitation, gene critical for growth in sulfur-limited medium PMID:40205732
- PPA2: null, classical genetics PMID:27523598
- EFT1: overexpression, systematic mutation set PMID:16455487
- UBP10: overexpression, systematic mutation set PMID:16455487; overexpression, classical genetics PMID:19165343; null, classical genetics PMID:22902402
- RPD3: null, classical genetics PMID:34781734
- RPL33A: null, classical genetics PMID:17548477; reduction of function, classical genetics PMID:17548477; null, classical genetics, permissive temperature (28°C) PMID:35994100; 1 more
- LAF1: null, systematic mutation set, nitrogen limitation, gene critical for growth in nitrogen-limited medium PMID:40205732
- SSO1: overexpression, systematic mutation set PMID:16455487
- CLF1: overexpression, systematic mutation set PMID:16455487
- SRS2: null, systematic mutation set, sulfur limitation, gene critical for growth in sulfur-limited medium PMID:40205732
- RBG2: null, systematic mutation set, nitrogen limitation, gene critical for growth in nitrogen-limited medium PMID:40205732
- NGL2: overexpression, systematic mutation set PMID:16455487; null, systematic mutation set, nitrogen limitation, gene critical for growth in nitrogen-limited medium PMID:40205732; null, systematic mutation set, sulfur limitation, gene critical for growth in sulfur-limited medium PMID:40205732
- PRM10: null, systematic mutation set, sulfur limitation, gene critical for growth in sulfur-limited medium PMID:40205732
- YLR217W: null, systematic mutation set, nitrogen limitation, gene critical for growth in nitrogen-limited medium PMID:40205732
- LHP1: overexpression, systematic mutation set PMID:16455487
- HRK1: null, systematic mutation set, lignocellulosic wheat straw hydrolysate (WSH) PMID:25287021
- SLY1: conditional, classical genetics, elevated temperature (35°C), extremely slow growth PMID:15958490; conditional, classical genetics, elevated temperature (30°C), extremely slow growth PMID:15958490; conditional, classical genetics, elevated temperature (30°C), severe growth defect PMID:15958490; 2 more
- PEX1: null, systematic mutation set, nitrogen limitation, gene critical for growth in nitrogen-limited medium PMID:40205732; null, systematic mutation set, sulfur limitation, gene critical for growth in sulfur-limited medium PMID:40205732
- ECO1: conditional, classical genetics, semi-permissive temperature (33°C), growth is sensitized at intermediate temperature PMID:34897432; conditional, classical genetics PMID:35736360
- RPL13B: null, systematic mutation set, lignocellulosic wheat straw hydrolysate (WSH) PMID:25287021; null, classical genetics, severe growth defect PMID:37958899; null, systematic mutation set, nitrogen limitation, gene critical for growth in nitrogen-limited medium PMID:40205732
- DBP2: overexpression, classical genetics PMID:21884706; null, classical genetics, semi-permissive temperature (30°C), Slow growth phenotype is partially rescued by 6AU PMID:22679025
- GSH1: null, classical genetics, medium lacking glutathione, addition of 0.5 uM glutathione improves growth to wildtype levels PMID:21478822
- YNR068C: null, systematic mutation set, sulfur limitation, gene critical for growth in sulfur-limited medium PMID:40205732
- ATG13: overexpression, systematic mutation set PMID:16455487; null, systematic mutation set, nitrogen limitation, gene critical for growth in nitrogen-limited medium PMID:40205732; null, systematic mutation set, sulfur limitation, gene critical for growth in sulfur-limited medium PMID:40205732
- TSR2: overexpression, systematic mutation set PMID:16455487
- YAP3: null, systematic mutation set, sulfur limitation, gene critical for growth in sulfur-limited medium PMID:40205732
- PEX34: null, systematic mutation set, lignocellulosic wheat straw hydrolysate (WSH) PMID:25287021; null, systematic mutation set, nitrogen limitation, gene critical for growth in nitrogen-limited medium PMID:40205732
- SPT5: conditional, classical genetics, reduced temperature (15°C), mutation also confers suppression of Ty delta insertion mutations (the Spt- phenotype) PMID:9450930; overexpression, systematic mutation set PMID:16455487; reduction of function, classical genetics PMID:19365074; 1 more
- VAB2: overexpression, systematic mutation set PMID:16455487
- RPS4A: null, systematic mutation set, nitrogen limitation, gene critical for growth in nitrogen-limited medium PMID:40205732
- ATG10 (E2-like conjugating enzyme): null, systematic mutation set, nitrogen limitation, gene critical for growth in nitrogen-limited medium PMID:40205732
- MRP4: null, systematic mutation set, nitrogen limitation, gene critical for growth in nitrogen-limited medium PMID:40205732
- YML131W: null, systematic mutation set, nitrogen limitation, gene critical for growth in nitrogen-limited medium PMID:40205732
- HTS1: reduction of function, classical genetics, complete PMID:29235198
- YJR151W-A: null, systematic mutation set, sulfur limitation, gene critical for growth in sulfur-limited medium PMID:40205732
- BNA1: null, systematic mutation set, lignocellulosic wheat straw hydrolysate (WSH) PMID:25287021
- YNG2 (histone acetyltransferase YNG2): null, systematic mutation set, nitrogen limitation, gene critical for growth in nitrogen-limited medium PMID:40205732
- ANY1: null, systematic mutation set, sulfur limitation, gene critical for growth in sulfur-limited medium PMID:40205732
- ENA1: overexpression, systematic mutation set PMID:16455487
- POF1: null, systematic mutation set, nitrogen limitation, gene critical for growth in nitrogen-limited medium PMID:40205732
- BRR1: null, classical genetics, slow growth is also observed in CEN.PK2 background PMID:19546315; null, systematic mutation set, lignocellulosic wheat straw hydrolysate (WSH) PMID:25287021
- GAG1: null, systematic mutation set, nitrogen limitation, gene critical for growth in nitrogen-limited medium PMID:40205732
- LRE1: overexpression, systematic mutation set PMID:16455487
- SPO12: null, systematic mutation set, sulfur limitation, gene critical for growth in sulfur-limited medium PMID:40205732
- RMT2: null, systematic mutation set, sulfur limitation, gene critical for growth in sulfur-limited medium PMID:40205732
- ARC1: null, systematic mutation set, lignocellulosic wheat straw hydrolysate (WSH) PMID:25287021; null, systematic mutation set, sulfur limitation, gene critical for growth in sulfur-limited medium PMID:40205732
- TMA17 (Tma17p): null, classical genetics PMID:25042801; null, systematic mutation set, sulfur limitation, gene critical for growth in sulfur-limited medium PMID:40205732
- YAP1801: overexpression, systematic mutation set PMID:16455487; null, systematic mutation set, sulfur limitation, gene critical for growth in sulfur-limited medium PMID:40205732
- IMA5: null, systematic mutation set, nitrogen limitation, gene critical for growth in nitrogen-limited medium PMID:40205732
- YLL053C: null, systematic mutation set, nitrogen limitation, gene critical for growth in nitrogen-limited medium PMID:40205732; null, systematic mutation set, sulfur limitation, gene critical for growth in sulfur-limited medium PMID:40205732
- UBX5: overexpression, systematic mutation set PMID:16455487
- VMA5: null, systematic mutation set, sulfur limitation, gene critical for growth in sulfur-limited medium PMID:40205732
- ARA1: null, systematic mutation set, nitrogen limitation, gene critical for growth in nitrogen-limited medium PMID:40205732
- RAD14: null, systematic mutation set, nitrogen limitation, gene critical for growth in nitrogen-limited medium PMID:40205732; null, systematic mutation set, sulfur limitation, gene critical for growth in sulfur-limited medium PMID:40205732
- PEP12: overexpression, systematic mutation set PMID:16455487
- MOG1: null, systematic mutation set, nitrogen limitation, gene critical for growth in nitrogen-limited medium PMID:40205732; null, systematic mutation set, sulfur limitation, gene critical for growth in sulfur-limited medium PMID:40205732
- YKL222C (uncharacterized protein): null, systematic mutation set, nitrogen limitation, gene critical for growth in nitrogen-limited medium PMID:40205732; null, systematic mutation set, sulfur limitation, gene critical for growth in sulfur-limited medium PMID:40205732
- GAL1: null, systematic mutation set, nitrogen limitation, gene critical for growth in nitrogen-limited medium PMID:40205732
- GLO3: overexpression, systematic mutation set, class 3 gene, negatively impacts growth for strains with 16 chromosomes but not those containing two PMID:39043187
- YKL068W-A: null, systematic mutation set, nitrogen limitation, gene critical for growth in nitrogen-limited medium PMID:40205732
- MET8: null, systematic mutation set, nitrogen limitation, gene critical for growth in nitrogen-limited medium PMID:40205732
- BXI1: overexpression, systematic mutation set PMID:16455487; null, systematic mutation set, sulfur limitation, gene critical for growth in sulfur-limited medium PMID:40205732
- EFG1: null, systematic mutation set, sulfur limitation, gene critical for growth in sulfur-limited medium PMID:40205732
- SYF1: overexpression, systematic mutation set PMID:16455487
- SWA2: overexpression, systematic mutation set PMID:16455487; null, systematic mutation set, nitrogen limitation, gene critical for growth in nitrogen-limited medium PMID:40205732; null, systematic mutation set, sulfur limitation, gene critical for growth in sulfur-limited medium PMID:40205732
- GDB1: null, systematic mutation set, nitrogen limitation, gene critical for growth in nitrogen-limited medium PMID:40205732
- PRM1: overexpression, systematic mutation set PMID:16455487; null, systematic mutation set, nitrogen limitation, gene critical for growth in nitrogen-limited medium PMID:40205732; null, systematic mutation set, sulfur limitation, gene critical for growth in sulfur-limited medium PMID:40205732
- YLR041W: null, systematic mutation set, nitrogen limitation, gene critical for growth in nitrogen-limited medium PMID:40205732; null, systematic mutation set, sulfur limitation, gene critical for growth in sulfur-limited medium PMID:40205732
- RPL37B: overexpression, systematic mutation set PMID:16455487
- YCR006C: null, systematic mutation set, nitrogen limitation, gene critical for growth in nitrogen-limited medium PMID:40205732; null, systematic mutation set, sulfur limitation, gene critical for growth in sulfur-limited medium PMID:40205732
- RRM3 (DNA helicase): overexpression, systematic mutation set PMID:16455487
- DMA2 (ubiquitin-conjugating protein DMA2): overexpression, classical genetics PMID:15319434; null, systematic mutation set, sulfur limitation, gene critical for growth in sulfur-limited medium PMID:40205732
- ARG4: overexpression, systematic mutation set, class 3 gene, negatively impacts growth for strains with 16 chromosomes but not those containing two PMID:39043187
- PGS1: null, classical genetics PMID:23042293; null, classical genetics, strong growth defect PMID:37073556
- MAP1: null, systematic mutation set, nitrogen limitation, gene critical for growth in nitrogen-limited medium PMID:40205732
- MGS1: null, systematic mutation set, sulfur limitation, gene critical for growth in sulfur-limited medium PMID:40205732
- ENT5: overexpression, systematic mutation set PMID:16455487; null, systematic mutation set, nitrogen limitation, gene critical for growth in nitrogen-limited medium PMID:40205732
- MRS4: null, systematic mutation set, nitrogen limitation, gene critical for growth in nitrogen-limited medium PMID:40205732
- MSL5: overexpression, systematic mutation set PMID:16455487
- ALT1: null, systematic mutation set, nitrogen limitation, gene critical for growth in nitrogen-limited medium PMID:40205732; null, systematic mutation set, sulfur limitation, gene critical for growth in sulfur-limited medium PMID:40205732
- NUP60: overexpression, systematic mutation set PMID:16455487
- YFH1: null, classical genetics PMID:9271239; null, classical genetics, slow growth on glucose is rescued by the addition of 0.1 uM FAD PMID:20111601
- RNT1: null, classical genetics, severe growth defect, exacerbated at elevated temperature PMID:9649442; null, classical genetics, severe growth defect PMID:9649443; overexpression, systematic mutation set PMID:16455487
- YOL159C-A (uncharacterized protein): null, systematic mutation set, sulfur limitation, gene critical for growth in sulfur-limited medium PMID:40205732
- PIM1 (ATP-dependent Lon protease PIM1): overexpression, systematic mutation set PMID:16455487
- PAP1: conditional, classical genetics, permissive temperature (30°C) PMID:19324962
- MRPL31: null, systematic mutation set, nitrogen limitation, gene critical for growth in nitrogen-limited medium PMID:40205732
- DCP1: null, classical genetics, permissive temperature (30°C) PMID:16467471
- RPS25A: null, classical genetics PMID:19952110
- SLZ1: null, systematic mutation set, nitrogen limitation, gene critical for growth in nitrogen-limited medium PMID:40205732; null, systematic mutation set, sulfur limitation, gene critical for growth in sulfur-limited medium PMID:40205732
- MUB1: null, systematic mutation set, nitrogen limitation, gene critical for growth in nitrogen-limited medium PMID:40205732
- MRPS9: overexpression, systematic mutation set PMID:16455487
- URA10: null, systematic mutation set, nitrogen limitation, gene critical for growth in nitrogen-limited medium PMID:40205732
- AYT1: null, systematic mutation set, nitrogen limitation, gene critical for growth in nitrogen-limited medium PMID:40205732
- RER1: null, systematic mutation set, sulfur limitation, gene critical for growth in sulfur-limited medium PMID:40205732
- BOL2: null, systematic mutation set, lignocellulosic wheat straw hydrolysate (WSH) PMID:25287021
- YDL009C: null, systematic mutation set, lignocellulosic wheat straw hydrolysate (WSH) PMID:25287021
- YRO2: overexpression, systematic mutation set PMID:16455487; null, systematic mutation set, nitrogen limitation, gene critical for growth in nitrogen-limited medium PMID:40205732
- RSP5: overexpression, systematic mutation set PMID:16455487; conditional, classical genetics, YPD PMID:26548973; overexpression, systematic mutation set, class 1 gene, negatively impacts growth for strains containing two chromosomes, 2B (2-chromosome Boe PMID:39043187
- MTQ2: null, classical genetics PMID:9873020; null, classical genetics PMID:16321977; overexpression, systematic mutation set PMID:16455487; 1 more
- PCC1: null, classical genetics PMID:16874308
- RPT2: reduction of function, classical genetics PMID:9724628
- RRT16: null, systematic mutation set, sulfur limitation, gene critical for growth in sulfur-limited medium PMID:40205732
- YPL080C: null, systematic mutation set, nitrogen limitation, gene critical for growth in nitrogen-limited medium PMID:40205732; null, systematic mutation set, sulfur limitation, gene critical for growth in sulfur-limited medium PMID:40205732
- VIP1: null, systematic mutation set, nitrogen limitation, gene critical for growth in nitrogen-limited medium PMID:40205732
- COY1: overexpression, systematic mutation set PMID:16455487
- ETP1: null, systematic mutation set, nitrogen limitation, gene critical for growth in nitrogen-limited medium PMID:40205732
- ALR1: overexpression, systematic mutation set PMID:16455487
- ZDS2: null, systematic mutation set, nitrogen limitation, gene critical for growth in nitrogen-limited medium PMID:40205732; null, systematic mutation set, sulfur limitation, gene critical for growth in sulfur-limited medium PMID:40205732
- GIS1: overexpression, systematic mutation set PMID:16455487
- YNL195C: null, systematic mutation set, sulfur limitation, gene critical for growth in sulfur-limited medium PMID:40205732
- HOR7: null, systematic mutation set, sulfur limitation, gene critical for growth in sulfur-limited medium PMID:40205732
- ATP20: overexpression, systematic mutation set PMID:16455487
- UBA1 (E1 ubiquitin-activating protein UBA1): reduction of function, classical genetics PMID:30054382
- NEO1: reduction of function, classical genetics, single and double mutations of the residues show no growth defect; triple mutant displayed significa PMID:31786280; reduction of function, classical genetics, weak viability PMID:31786280
- POS5: null, systematic mutation set, lignocellulosic wheat straw hydrolysate (WSH) PMID:25287021
- RAD10: null, systematic mutation set, nitrogen limitation, gene critical for growth in nitrogen-limited medium PMID:40205732; null, systematic mutation set, sulfur limitation, gene critical for growth in sulfur-limited medium PMID:40205732
- VTC3 (vacuolar transporter chaperone): overexpression, systematic mutation set PMID:16455487
- YNG1: overexpression, classical genetics PMID:20351216
- IGO1: null, systematic mutation set, nitrogen limitation, gene critical for growth in nitrogen-limited medium PMID:40205732; null, systematic mutation set, sulfur limitation, gene critical for growth in sulfur-limited medium PMID:40205732
- RIF2: overexpression, systematic mutation set PMID:16455487
- POP5: overexpression, systematic mutation set PMID:16455487
- GCD2: overexpression, systematic mutation set PMID:16455487
- RUP1: null, systematic mutation set, nitrogen limitation, gene critical for growth in nitrogen-limited medium PMID:40205732
- PSY3: null, systematic mutation set, sulfur limitation, gene critical for growth in sulfur-limited medium PMID:40205732
- EFM5: null, systematic mutation set, nitrogen limitation, gene critical for growth in nitrogen-limited medium PMID:40205732
- VAS1: overexpression, systematic mutation set PMID:16455487
- YLR112W: null, systematic mutation set, nitrogen limitation, gene critical for growth in nitrogen-limited medium PMID:40205732
- FMP41: null, systematic mutation set, nitrogen limitation, gene critical for growth in nitrogen-limited medium PMID:40205732; null, systematic mutation set, sulfur limitation, gene critical for growth in sulfur-limited medium PMID:40205732
- IPL1: conditional, classical genetics, permissive temperature (30°C), defective growth from 30 to 32.5°C; deletion of SET1 greatly improves growth at 30°C and 32.5°C PMID:16143104; conditional, classical genetics, permissive temperature (30°C), slow growth PMID:20483956; conditional, classical genetics, permissive temperature (30°C) PMID:23275890; 1 more
- DMA1: overexpression, classical genetics PMID:15319434; overexpression, systematic mutation set PMID:16455487; null, systematic mutation set, sulfur limitation, gene critical for growth in sulfur-limited medium PMID:40205732
- SWS2: null, classical genetics PMID:10649453
- AAP1 (arginine/alanine aminopeptidase): null, systematic mutation set, nitrogen limitation, gene critical for growth in nitrogen-limited medium PMID:40205732; null, systematic mutation set, sulfur limitation, gene critical for growth in sulfur-limited medium PMID:40205732
- CPR2: overexpression, systematic mutation set PMID:16455487; null, systematic mutation set, nitrogen limitation, gene critical for growth in nitrogen-limited medium PMID:40205732
- RTT105: null, classical genetics PMID:33724421
- ATM1: null, systematic mutation set, anaerobic conditions (YPD plus ergosterol and Tween-80 in th, heterozygous null mutants were sporulated, dissected, and incubated anaerobically to test growth of  PMID:16630279
- CSM3: null, systematic mutation set, nitrogen limitation, gene critical for growth in nitrogen-limited medium PMID:40205732
- COF1: conditional, classical genetics, elevated temperature (34°C) PMID:19450534
- SPT15 (TATA-binding protein): reduction of function, classical genetics, SD PMID:1569955; reduction of function, classical genetics, YPD PMID:1569955; overexpression, classical genetics PMID:12419230
- BUD23: null, classical genetics PMID:9873020; null, classical genetics PMID:22956767
- YAF9: null, systematic mutation set, lignocellulosic wheat straw hydrolysate (WSH) PMID:25287021
- YPR015C: overexpression, systematic mutation set PMID:16455487
- MOT1: repressible, classical genetics, severe growth impairment upon auxin exposure PMID:41662397
- RKM4 (ribosomal lysine N-methyltransferase): null, classical genetics PMID:22856544
- NDE2 (NADH-ubiquinone reductase (H(+)-translocating) NDE2): null, systematic mutation set, sulfur limitation, gene critical for growth in sulfur-limited medium PMID:40205732
- ASF1 (nucleosome assembly factor ASF1): null, classical genetics PMID:20832724; null, classical genetics PMID:22553361; overexpression, classical genetics, poor growth PMID:35765185
- ENT2: overexpression, systematic mutation set PMID:16455487
- YNL057W: null, systematic mutation set, nitrogen limitation, gene critical for growth in nitrogen-limited medium PMID:40205732; null, systematic mutation set, sulfur limitation, gene critical for growth in sulfur-limited medium PMID:40205732
- GEP4: null, classical genetics PMID:20485265; null, systematic mutation set, sulfur limitation, gene critical for growth in sulfur-limited medium PMID:40205732
- RRP3: dominant negative, classical genetics PMID:16449634
- ENA2: overexpression, systematic mutation set PMID:16455487
- ASC1: null, systematic mutation set, nitrogen limitation, gene critical for growth in nitrogen-limited medium PMID:40205732
- CLC1 (clathrin light chain CLC1): overexpression, systematic mutation set PMID:16455487
- MDE1: null, systematic mutation set, sulfur limitation, gene critical for growth in sulfur-limited medium PMID:40205732
- MMF1: null, classical genetics, CSM with 2% glucose, decreased relative to both wt and to the null mutant on defined media with galactose PMID:29632376
- MNE1: null, systematic mutation set, nitrogen limitation, gene critical for growth in nitrogen-limited medium PMID:40205732; null, systematic mutation set, sulfur limitation, gene critical for growth in sulfur-limited medium PMID:40205732
- YBR221W-A: null, systematic mutation set, sulfur limitation, gene critical for growth in sulfur-limited medium PMID:40205732
- PHO84: null, systematic mutation set, nitrogen limitation, gene critical for growth in nitrogen-limited medium PMID:40205732
- COX14: null, systematic mutation set, nitrogen limitation, gene critical for growth in nitrogen-limited medium PMID:40205732
- POP2: null, classical genetics PMID:22595243; null, systematic mutation set, lignocellulosic wheat straw hydrolysate (WSH) PMID:25287021
- CUZ1: null, systematic mutation set, nitrogen limitation, gene critical for growth in nitrogen-limited medium PMID:40205732; null, systematic mutation set, sulfur limitation, gene critical for growth in sulfur-limited medium PMID:40205732
- DCI1: null, systematic mutation set, nitrogen limitation, gene critical for growth in nitrogen-limited medium PMID:40205732
- TPO1: overexpression, systematic mutation set PMID:16455487
- YHR210C: null, systematic mutation set, nitrogen limitation, gene critical for growth in nitrogen-limited medium PMID:40205732; null, systematic mutation set, sulfur limitation, gene critical for growth in sulfur-limited medium PMID:40205732
- EMW1: conditional, classical genetics, permissive temperature (25°C), poor growth on solid media PMID:41806041
- YNL228W: null, systematic mutation set, nitrogen limitation, gene critical for growth in nitrogen-limited medium PMID:40205732; null, systematic mutation set, sulfur limitation, gene critical for growth in sulfur-limited medium PMID:40205732
- CDC9: conditional, classical genetics, permissive temperature (30°C) PMID:23824283
- YOR050C: null, systematic mutation set, sulfur limitation, gene critical for growth in sulfur-limited medium PMID:40205732
- YDL085C-A: null, systematic mutation set, nitrogen limitation, gene critical for growth in nitrogen-limited medium PMID:40205732; null, systematic mutation set, sulfur limitation, gene critical for growth in sulfur-limited medium PMID:40205732
- SER2: null, classical genetics, SC media lacking serine, pronounced growth defect under conditions requiring endogenous serine biosynthesis PMID:42552870
- MCD1 (kleisin alpha): conditional, classical genetics, semi-permissive temperature (31°C), growth is sensitized at intermediate temperature PMID:34897432
- PML39: null, systematic mutation set, nitrogen limitation, gene critical for growth in nitrogen-limited medium PMID:40205732
- EPL1: reduction of function, classical genetics PMID:12782659
- YDL057W: null, systematic mutation set, nitrogen limitation, gene critical for growth in nitrogen-limited medium PMID:40205732
- AAD10: overexpression, systematic mutation set PMID:16455487
- PTK1: null, systematic mutation set, nitrogen limitation, gene critical for growth in nitrogen-limited medium PMID:40205732; null, systematic mutation set, sulfur limitation, gene critical for growth in sulfur-limited medium PMID:40205732
- VPS29: null, systematic mutation set, nitrogen limitation, gene critical for growth in nitrogen-limited medium PMID:40205732
- SSN8: null, classical genetics PMID:7501465
- CTF18: null, systematic mutation set, lignocellulosic wheat straw hydrolysate (WSH) PMID:25287021
- NPR2 (nitrogen permease regulating protein NPR2): null, systematic mutation set, lignocellulosic wheat straw hydrolysate (WSH) PMID:25287021
- DCS2: overexpression, systematic mutation set PMID:16455487; null, classical genetics, nonfermentable carbon source, decreased growth on glycerol containing media PMID:22570495
- YFR057W: null, systematic mutation set, nitrogen limitation, gene critical for growth in nitrogen-limited medium PMID:40205732
- AVT3: overexpression, systematic mutation set PMID:16455487
- RAD16: overexpression, systematic mutation set, class 1 gene, negatively impacts growth for strains containing two chromosomes, 2B (2-chromosome Boe PMID:39043187
- PEX7: null, systematic mutation set, lignocellulosic wheat straw hydrolysate (WSH) PMID:25287021
- SFA1: null, systematic mutation set, lignocellulosic wheat straw hydrolysate (WSH) PMID:25287021; null, classical genetics PMID:33713103
- MUP3 (Mup3p): overexpression, systematic mutation set PMID:16455487
- VMA2: null, homozygous diploid, systematic mutation set, low iron level in media PMID:14594803; reduction of function, systematic mutation set, grape juice (50%) PMID:34663920
- TOR1: null, classical genetics, 10-15% increase in the generation time at 30 deg C; 15-25% increase at 24 deg C and 37 deg C PMID:8186460; null, classical genetics PMID:16923813; null, systematic mutation set, nitrogen limitation, gene critical for growth in nitrogen-limited medium PMID:40205732
- FKS3: overexpression, systematic mutation set PMID:16455487; null, systematic mutation set, nitrogen limitation, gene critical for growth in nitrogen-limited medium PMID:40205732; null, systematic mutation set, sulfur limitation, gene critical for growth in sulfur-limited medium PMID:40205732
- TDA6: overexpression, systematic mutation set PMID:16455487
- SMI1 (Smi1p): null, systematic mutation set, sulfur limitation, gene critical for growth in sulfur-limited medium PMID:40205732
- MAG1: overexpression, systematic mutation set PMID:16455487
- YHC3: null, large-scale survey, slow growth at 16, 28 and 36 deg C PMID:10407277; null, systematic mutation set, sulfur limitation, gene critical for growth in sulfur-limited medium PMID:40205732
- YTH1: overexpression, systematic mutation set PMID:16455487; repressible, classical genetics, growth defect upon repression of GAL1-YFH1 in glucose PMID:40087978
- DDI2: null, systematic mutation set, sulfur limitation, gene critical for growth in sulfur-limited medium PMID:40205732
- ATP25 (Atp25p): null, systematic mutation set, nitrogen limitation, gene critical for growth in nitrogen-limited medium PMID:40205732
- FOL1: overexpression, systematic mutation set PMID:16455487

Phenotype: vegetative growth: decreased
Growth under standard culture conditions (liquid or solid media).
Child terms with annotated genes: vegetative growth: decreased (glucose) (1); vegetative growth: decreased (5-hydroxymethylfurfural | acetic acid | furfural) (214); vegetative growth: decreased (phenylalanine) (1); vegetative growth: decreased (D-glucose) (1); vegetative growth: decreased (paraquat) (1); vegetative growth: decreased (iron(2+) sulfate) (1); vegetative growth: decreased (tyrosine) (1); vegetative growth: decreased (sirolimus) (2); vegetative growth: decreased (sodium chloride) (2); vegetative growth: decreased (D-serine) (1); vegetative growth: decreased (lithium chloride) (1); vegetative growth: decreased (6-azauracil) (1); vegetative growth: decreased (cadmium(2+)) (1); vegetative growth: decreased (thiamine(1+)) (1); vegetative growth: decreased (zinc dichloride) (2); vegetative growth: decreased (oleate) (1)
